Set: TG(22:1(13Z)/18:2(9Z,12Z)/18:2(9Z,12Z))
Species: Homo sapiens
Database: Harmonizome dataset HMDB Metabolites of Enzymes
Link: http://www.hmdb.ca/metabolites/HMDB51665
Set type: metabolite
Association: protein-metabolite associations by manual literature curation
Measurement: association by literature curation

Genes (34):
LIPF, PNLIPRP1, P4HB, APOA4, LIPC, APOC3, LIPA, MTTP, DGAT1, PNLIP, LIPG, CD36, CPT2, MOGAT2, APOA5, PNPLA3, SLC27A1, MOGAT3, PLB1, CPT1A, APOB, MOGAT1, CEL, CPT1B, APOE,
MGLL, LPL, DGAT2, CES1, PNPLA4, LIPE, PNLIPRP2, CETP, APOA1
